Organism: Homo sapiens
Source: Enrichr library GO Biological Process 2026
Set type: genes annotated to a Gene Ontology biological process
Resource: http://www.geneontology.org/

Genes (17):
NLRC4, NANS, UGDH, CASP1, CARNS1, GNE, PYCARD, CYP2C8, BCAT2, UROS, BCAT1, CYP2C9, FADS1, NAIP, CYP4A11, CYP4A22, NANP

Set: Carboxylic Acid Biosynthetic Process (GO:0046394)
